microRNA set: global genome nucleotide-excision repair
Species: Homo sapiens
Database: miEAA, miRPathDB GO Biological process mature

microRNAs (3):
- hsa-miR-106a-5p
- hsa-miR-130a-3p
- hsa-miR-301b-3p
